Set: Juberg Marsidi syndrome
Species: Homo sapiens
Database: Enrichr library Rare Diseases AutoRIF ARCHS4 Predictions
Set type: genes associated with a disease
Resource: https://amp.pharm.mssm.edu/geneshot/

Genes (200):
ACACA, AFF4, AHCTF1, ANAPC1, ANKRD17, AP2B1, ARFGEF2, ARHGAP11A, ARHGAP35, ASCC3, ASPM, ATAD2, BAZ1B, BIRC6, BLTP1, BLTP2, BTAF1, CAD, CANX, CAPRIN1, CCT3, CDK2, CEP350, CHD4, CKAP5,
CLTC, CNOT1, CPLANE1, CSDE1, CSE1L, CSNK2A1, CTNNB1, DDB1, DDX17, DDX21, DHX15, DHX9, DIDO1, DMXL1, DST, DYNC1H1, ECPAS, EIF3A, EIF3B, EIF4B, EIF4G1, EIF4G2, ENO1, EP400, EPRS1,
FUBP1, G3BP1, GANAB, GAPDH, GCN1, GPI, GTF2I, GTF3C1, HCFC1, HEATR1, HECTD1, HERC1, HERC2, HLTF, HNRNPK, HNRNPU, HSPA9, HTT, IARS2, ICE1, ILF3, INCENP, IPO5, IPO7, KDM1A,
KDM3B, KDM5C, KIF11, KIF5B, KIFC1, KMT2A, KNTC1, KPNB1, KTN1, LARP1, LARS1, LDHA, LMNB1, LRBA, LRPPRC, MACF1, MCM4, MDN1, MED13, MED13L, MGA, MIB1, MKI67, MTOR, MYCBP2,
NAT10, NCAPD2, NCAPD3, NCAPG2, NDC1, NEMP1, NF1, NONO, NR2C2, NSD1, NSD2, NSUN2, NUFIP2, NUP153, NUP188, NUP205, NUP58, NUP98, OGT, OPA1, P4HA1, PANK3, PCM1, PDS5A, PKM,
POLA1, POLE, POLR2B, PRKDC, PRPF8, PRRC2B, PSME4, PTPN11, PTPRU, PUM1, RAD21, RALGAPB, RANBP2, RBM12, RBM15, RIF1, RLIM, RNF169, SACS, SERBP1, SF3B1, SF3B3, SFPQ, SLC38A1, SMC1A,
SMC4, SMG1, SNRNP200, SPAG5, SPTBN1, SRCAP, SRPK1, SRSF1, SSRP1, STRN, STT3B, SUPT16H, SYNCRIP, SYNE2, TASOR, TASOR2, TCERG1, TCF20, TICRR, TMPO, TNPO1, TOP2B, TOPBP1, TPR, TRIO,
TRIP12, TRRAP, U2SURP, UBA2, UBE3C, UBR4, UBR5, UBXN7, UGGT1, UHMK1, URB1, USP24, USP34, UTP20, VPS13C, VPS13D, WAPL, WNK1, XPO1, XPO5, XPOT, ZC3H11A, ZKSCAN8, ZMYM4, ZNF460
